Factor: RNF2 (ring finger protein 2)
Organism: Homo sapiens
Source: GTRD 20.06 (part 8 of 9)
Method: at least one ChIP-seq meta-cluster of the factor in the promoter, -1000 to +100 bp from the transcription start site

Bound genes, continued:
JUP, LY75-CD302, ENSG00000251279, ENSG00000231130, LINC02029, CARD14, TGFBR1, PNN-AS1, ZNF397, CRELD2, RPS27AP6, ROGDI, H3C11, SUMO3, CLIC2, DCBLD2, RNA5SP298, PCDH7, RNA5SP493, ENSG00000240416, VSTM2A, EFCAB6, NDEL1, SUCLA2-AS1, ATP5MK,
ENSG00000276680, BROX, GRAMD2A, CXXC1, ENSG00000251333, AC005580.1, LINC02980, AC003092.1, CMTM4, ADORA1, RNU6-847P, CPNE2, TSEN15, AL158211.2, TPM2, IK, DYNC1LI2-DT, MIR34AHG, COL19A1, CISD3, RNU6-223P, SLC25A48, AC008735.2, NUP50-DT, FFAR2,
PPP1R21, ZNF608, COX17, DISP2, RBM3, ALKAL2, TSLP, AC004803.1, LOC105369147, BRAT1, ABCA5, SYT2, ENSG00000269514, ENSG00000245281, MED25, MIR770, AL627230.4, ENSG00000223935, L3MBTL2, SOX13, REPS1, PLCL1, ENSG00000259433, RN7SKP168, AL133396.2,
LOC102723834, ENSG00000246095, DDI2, RPLP0P3, NECTIN4, NEDD4, ADARB2, ICE1, CCSER2, RN7SL77P, ZNF483, ARHGAP42-AS1, ENSG00000275646, AC068580.1, KDR, NCAPD2, SAMD10, CENPP, RPL41, U7, HEMK2, ZNF222, NR1I3, C9orf85, RNU6-1098P,
RXFP4, ZMYM4, ENSG00000237978, LAPTM4B, SOWAHB, AL161669.3, BDH1, MIR219A2HG, POMT1, FENDRR, PPP1R42, LOC124900188, PRDX6, ENSG00000249433, ENSG00000253266, APBB2, ENSG00000281490, CAB39L, MIR383, ENSG00000262587, LBHD1, NR4A2, CD244, CYBA, ICMT,
CAPRIN2, ENSG00000184055, ENSG00000255121, MCM4, PRCD, AL132857.1, GSX1, BPI, MIR4274, FHAD1-AS1, NDUFV1-DT, SPEG, HSP90AA1, NUDT8, YPEL4, SSU72, PER1, WASF3, VASN, SUOX, DUT-AS1, LOC105376060, ACTR8, ENSG00000231150, RUFY1,
FRMPD1, FGFR2, GDF7, PPAN-P2RY11, ENSG00000235088, SNORA6, WDFY1, MIR4276, MUC5B, NDC80, ENSG00000230710, ENSG00000256969, USP38-DT, SOX9, AC008738.1, MAGI3, AL161756.1, WNT5A, LINC01744, AC099786.1, SPON2, CLCN7, RBM46, DRAM2, PAWR,
HS6ST1, SLC39A13, PA2G4, AC051649.1, PLCD4, NRTN, MYCL, LOC124904767, LRRC8E, CCPG1, AL109614.1, PRKN, SH2D7, AL591178.1, RPL21P128, ENSG00000201395, CDNF, LOC100129573, MRNIP-DT, CASP8, ZC3HAV1, AC017053.1, AARS2, NMB, ACTR10,
AC020765.2, ENSG00000226468, PDE8A, DDX50, ENSG00000237363, ENSG00000224388, LRRC75A, AL592431.1, MIR4277, TRDD1, AP000864.1, NOXRED1, SMDT1, SPTLC1, FAM3D, MGAT4A, SHROOM3, ATP8B1, KCTD10, CIP2A, TACR1, UBE2QL1, AC010776.2, ARV1, RNASEH1-DT,
CLRN1, RADX, SLC25A24, PDE3A, AL031775.1, CDC42, DEGS1, EEF1A1P23, FBXO33, ADPRM, SPRR1A, PAK4, EIF1AX, NIFK-AS1, PICART1, IMMT, ENSG00000229492, POLH, C1orf87, IRAK3, BTD, RPL34P6, WNK3, BLOC1S2, POMK,
TNIP1, ENSG00000262001, SCAMP3, CUL2, ID4, ENSG00000223946, LOC124900311, AKR1C1, AC025171.5, LLPH-DT, AGPAT2, USE1, CGGBP1, YAE1, PLEKHA8, ELAC2, NUP133, C2orf72, ENSG00000279174, EREG, ENSG00000225446, CC2D1B, MTR, AC114803.1, SNORD15A,
AL133163.3, RNA5SP283, NIBAN2, DOCK11P1, ENSG00000253079, AC104187.1, RNU6-41P, CCDC136, IFT81, STARD7, PPID, HTR1B, AP003500.1, ENSG00000175170, MESP2, KIAA0232, SEMA4B, IL17RA, EIF2AK1, ITIH3, RAPGEF2, LINC01844, SNORC, LRIG3, PCLAF,
RNY1, LYSMD1, ZNHIT3, SAXO2, GOLT1A, FANCA, TEX101, DMXL2, VIPAS39, DPP3, FAM124A, ADAMTS9, IQCH-AS1, CDK10, LINC01148, AK3, USP35, DNAAF6, DEPP1, ENSG00000249112, HERC3, DLGAP4-AS1, AC053503.5, RPS29P14, ENSG00000225039,
XPO4, NUDCD1, IVD, RPL36AP47, ENSG00000283010, AC097358.2, MIR5691, UBE2W, PGD, MISP3, BCL10, FBXO34, SGSM3, VPS37D, C22orf46P, NDUFA10, ARHGAP26, PREP-AS1, ADGRG3, NFIX, SET, ARL14, PIGX, NGF, RPS12P12,
H4C7, DOHH, ENSG00000227453, AL358332.1, GUCA2B, ATP5PF, ENSG00000280367, AC005486.1, PRDM8, AC064807.2, AFF4-DT, LINC02288, ENSG00000279059, SHF, DNAJC9, COX10-DT, TSNAX-DISC1, ENSG00000256917, FAXC, MIR6760, AJ003147.1, ENSG00000234569, SMAD5, SGSM1, UQCRC2P1,
ENSG00000260778, ANKIB1, LINC03002, ENSG00000227803, USP15, ENSG00000279046, KPNA7, RPL5P24, ZNF529, ILRUN-AS1, ACOT13, CIB2, PRDM1, HAUS4, CHFR, GMDS-DT, ENSG00000244573, ENSG00000261429, KDM7A, NAA16, YWHAE, AP000915.1, ACTR1A, MBP, CYP21A2,
CHSY3, AC103691.2, TXNDC11, ENSG00000279090, ENSG00000188365, GPR3, AL450344.2, AL357873.1, AC010907.2, TTC28, ENSG00000253394, TASOR, ZNF33A, TMEM200C, NKX2-5, EFNA3, AC087521.3, ERCC5, ENSG00000255403, CFAP100, ENSG00000250391, CCDC117, RN7SL223P, ENSG00000251003, AL590714.1,
TUFM, ENSG00000259347, ADD2, ZDBF2, PAK1, LINC01504, SNORA73A, AC025265.2, CCM2, ENSG00000213050, FBXO22, ENSG00000279988, ENSG00000179038, SRGAP3, ENSG00000283675, LINS1, NCOA2, L2HGDH, CCDC51, GPR63, MTMR10, TMEM229B, ENSG00000233405, ZNF30, MYO1H,
LY86, ITGA2, TMEM45B, CDK19, C6orf163, PRPF31, ENSG00000242613, TBC1D9B, TBCEL, LCE3A, RHPN2, ENSG00000225358, ENSG00000249888, ENSG00000255073, ENSG00000224157, UBE2E2, ENSG00000254935, DHTKD1, SUPT7L, AL353651.1, ENSG00000180172, NELFB, VRK3, MINAR1, CYP2C23P,
NIFK, LAMA5, POMP, PGK1, NAPG, AARD, ZNF143-AS1, ENSG00000232603, WDR25, ENSG00000255568, NFKB2, PCP4L1, ABHD4, DNAJA2, SUV39H2, HLA-L, ADD1, CCDC88C, PGC, NKX6-1, E4F1, ENSG00000279575, ARPC5L, BMF, EPS8,
SERPIND1, UBE2Q2P7, ENSG00000255463, NAT14, NDUFS2, ENSG00000261242, GABRQ, DMRTA2, ZNF37A, MYH10, RBM22, RPL22, TMPRSS13, PIP5K1A, METTL8, POGLUT2, WAS, ENSG00000228015, ARHGAP28, LOC124900516, RNF25, CCNE2, RNU6-704P, NUF2, MGLL,
AP000697.1, DUSP1, ENSG00000174680, FYB1, AC123912.2, AC005696.1, ELOVL5, NUP42, ENSG00000253133, DGKB, GYPA, ENSG00000270897, DCN, ENSG00000257896, ISL1, MAD2L1BP, SARAF, SKOR1, ENSG00000273129, GABPA, MMP17, ZNF227, MX1, ERVFC1, GTF2H5,
MIR5708, NPC2, CRB2, TMEM107, SCAMP1-AS1, CHMP5, RNA5SP259, MAPK3, SORL1, ENSG00000250853, ENSG00000235663, ENSG00000273184, CASC9, RMI2, DUSP13B, AL160291.1, DDX5, ENSG00000229948, EMX2, AC010980.1, MAX, SNHG10, HSPD1P5, PNRC1, PPP2R2C,
ENSG00000259130, TBC1D5, DERA, SMIM10L2B, PIGQ, SH3GL1, KIAA1191, TMEM42, AC008592.2, GIPC3, ENSG00000259228, Z93930.3, ENSG00000255326, MOK, ENSG00000272081, FAM234A, BFAR, H4C3, STRADA, RPLP0P2, FAM86KP, SLC25A51, SHOC1, AKT1, H2BC9,
AL035427.1, MIR6807, CAPN10-DT, ENSG00000231808, OR51C1, ENSG00000223910, ESRP2, SAMMSON, CEP192P1, ASB9, NDUFA5, ENSG00000235214, KLK1, MCIDAS, PRSS35, HLA-C, HSD11B1-AS1, RNY3P15, SLC34A1, ZNF232-AS1, TMEM179B, ENSG00000215878, STK32B, DHRS9, CD8A,
MIR760, PRAM1, ARHGEF37, AC105275.2, MAEA, SLC35F2, ENSG00000226933, LMAN1, C20orf96, NADSYN1, NKTR, WNT10B, METTL21A, FAR2P3, LGALS2, AC011495.3, USP37, ENSG00000268758, ATIC, GRHL1, AC245128.3, SNX24, AC107976.1, ENSG00000255234, ENSG00000215734,
DIO1, SNED1, AC022509.4, DRC5, PLET1, ENSG00000230882, HSPA4L, BABAM1, RAB30-DT, CTTN, MIR574, FAHD2A, HINT1, PAFAH1B2, TMEM213, TEN1-CDK3, CCDC33, SNORD116-13, LTK, RPL35AP, SNORD84, C17orf58, XYLT2, RPL37, SCRT1,
AP003680.1, AFG2A, FDXR, AC087280.2, RIMOC1, ENSG00000283352, ENSG00000280177, GET1, SETD3, KCNN3, RHEBP3, VSTM2L, GRIK1, NXPH4, PCIF1, SP7, CEP164, ERLEC1, AC091045.1, CDCA7L, TMEM160, PELI3, DAD1, RBBP5, VIM-AS1,
ENSG00000229647, MFNG, LIPT2, CHMP1B, ARL14EP, AGGF1, NDUFC2-KCTD14, RNF20, ATE1, ENSG00000245904, USP2, RXFP3, NKX2-1, LOC124904613, MED7, TSR3, AC025178.1, AL583839.1, SMYD4, NFIA, KRT81, DVL3, AC007638.1, IBA57-DT, MIR4799,
LIMS1, FAXDC2, AC025300.1, GALNT4, ISOC2, MSX2, NUDT19, DENND1C, SART3, CCDC82, MIR199A1, NLRP14, HUNK, FANCM, USP44, ENSG00000248884, FAM230I, NCAN, AC091736.1, ZNF773, PAWRP1, ENSG00000213866, ZMYM3, AC022447.6, HTR3B,
ENSG00000239523, GFI1B, KCTD1, PUF60, AC254633.1, MPV17L2, LCK, CPN1, FAM20B, MNX1-AS2, CHEK2, SLC38A3, PRELID3BP4, ST6GALNAC3, MCHR2, ENSG00000215311, PKIA, LINC01482, AL513542.1, PTRH2, DHX36, LMTK2, CALR3, HS1BP3-IT1, SLC4A8-AS1,
HMGN1P16, EEA1, HARS1, FAM131C, MYLK, ENSG00000244717, TGM4, RCC1, ENSG00000172148, AP001063.1, ENSG00000281938, PIMREG, CDKN2C, DEPDC1B, KPTN, TRAF1, C1S, GFY, PGP, TRAJ21, AL390860.1, LINC00847, EIF5A2, PRPF39-DT, SPMAP2,
SLC7A1, EZR-AS1, MIR4433B, MEI1, VSIG10, LINC01564, ENSG00000228274, ENSG00000280170, RNVU1-27, ENSG00000225827, PBX2, AL161793.1, METTL4, LINC01397, PRKDC, ZNF10, LINC01266, C13orf42, MYO6, ENSG00000271377, ENSG00000271040, ATG16L1, NDUFA9, THSD1, TMEM33,
AC099811.4, AP000936.1, ENSG00000260537, AC013731.1, CSMD3, EIF6, SUGP1, ENSG00000248861, PROX1, PPM1K, ENSG00000261804, LIN54, SPATA33, PPIAP50, LINC02321, TFE3, NBPF3, HPS3, RN7SL622P, AC106738.1, UPK3A, NOL11, AC112907.3, LOC124902076, VGF,
AP005137.2, C16orf89, RPS11, ENSG00000238156, ENSG00000225832, ENSG00000254621, MELTF, ST6GALNAC5, IFT57, PDSS1, KRT222, GTF2H2C, TOMM22, SORBS1, SLC18A1, TOLLIP, ENSG00000239432, SENP7, PRMT5-DT, RBM42, LOC105375743, BRMS1, S100PBP, MRPL38, TRMT2B,
AF131216.4, ENSG00000203761, CUL4A, LSM11, CCL22, KMT5C, PANX2, RNU6-1, RUNDC1, ENSG00000277694, SNORA3C, FAM124B, ENSG00000260148, MRPL40, RN7SL480P, CDK5RAP3, ENSG00000280130, MRPS2, MLH1, SFRP5, TTC38, SPSB1, ERLIN1, PTGDS, C1orf21,
POU2AF2, PPIP5K2, AKAP7, CIAO2A, ELP4, TTC12, LCN8, GULP1, ENSG00000270611, SORBS2, ABTB3, DYDC2, LUARIS, CHRNA9, NOTCH2P1, SDC3, ARHGAP40, MLPH, EFNA1, BBOF1, ENDOV, AC135178.4, RPL19P13, ENSG00000226819, HRH1,
IGSF23, MORC2, LONRF3, ENSG00000273341, ELN, AC092747.1, ZNF561, ENSG00000271600, RTL5, RPLP1, BLTP3A, IGHV5-78, RTEL1, ENSG00000234041, ERMARD, ENSG00000233797, NFIB, PRELID3BP5, TFR2, ENSG00000236292, SCO1, CEP89, ZNF540, TOX-DT, TNRC6C-AS1,
ASH2L, ENSG00000250330, ST3GAL5, MAOA, CD19, MAFK, DPY19L2P4, PCYT2, LINC01756, TIPIN, AC007378.1, COA3, ADGRL1-AS1, USP32P1, ENSG00000223349, AL121852.1, ENSG00000273297, FUS, PGBD1, ENSG00000225173, FIGN, RN7SKP92, NSMCE4A, ENSG00000238058, EMX2OS,
RN7SL2, RNF2, ZDHHC18, PRSS3P4, ADGRF4, LITATS1, SGO1, TFDP1, HYI-AS1, ACCS, ENSG00000282995, NIN, ZNF24, PFKP, TECPR1, ENSG00000230695, PDIA5, ST6GALNAC1, GGA3, RNU6-559P, MICU2, B3GALNT1, PHLDA2, MYCBP2, FAM120C,
AC024575.1, CPEB2-DT, NAA50P2, DHX37, CYP19A1, NDUFC2, SLC6A12-AS1, USP31, WDHD1, FAM204A, ENSG00000268222, ENSG00000243007, ENSG00000232848, TRAF6, ENSG00000267314, ENSG00000229508, RHOBTB2, ENSG00000257622, DHFR, HARS2, AC106789.1, ENSG00000279880, SLIRP-OT1, SFRP1, ENSG00000258072,
PFN1, RPL26P23, AC013391.2, GATA2, PPIAP56, TMEM81, RNU6-117P, PPP2R3C, CCNB1IP1, TEDDM1, NOM1, MIR1537, BZW1, SAYSD1, ARMC2, RPS24P5, ENSG00000261761, ALK, CPSF1, FBL, IGKJ5, CABP1-DT, ANKMY2, MINK1, ROPN1L,
AL035425.2, SNX13, ENSG00000280852, XPR1, HS1BP3, CLCC1, ATP23, CYTH1, IL10RA, AC116025.2, NBAS, FGF19, IKZF5, ENSG00000239500, SLC14A1, CGB2, ENSG00000230244, ECPAS, PRPH2, TRMU, F2RL1, AC106795.3, THAP9, RASGRP2, TP53INP2,
TMEM200B, ACVR2B-AS1, EHBP1L1, ANO10, ZNF614, ENSG00000279905, SMIM30, DGAT2-DT, ZBTB4, ENSG00000229407, RNA5SP494, CEP44, VMA12, RHBG, ENSG00000273356, ZSWIM9, C9orf43, LAMC2, CDC14A, DCUN1D2, HMX3, SNCAIP-AS3, MAPRE3, BRCC3, MRPS30,
ZNF142, NTPCR, MTIF2, SLC1A6, DIABLO, PDCD6IP, ENSG00000237947, MAB21L1, AC093278.2, COXFA4, CHST5, FAM193B, ENSG00000254274, RWDD3, PATJ, GOLGA8B, NCKAP5L, PVR, CTNNBIP1, KDM4D, TRGV1, ENSG00000267359, RRS1-DT, TTC39A, ENSG00000265888,
LTBP4, LINC00710, GNAT2, GTF3A, AL390816.2, EYA2, LIPA, ENSG00000259595, NR6A1, ZACN, FO704657.1, FMN1, SPEN, RABEP2, SNRPA, ANAPC11, HIF3A, LIX1L-AS1, FGF11, MIR4512, ENSG00000189295, BMAL2-AS1, KCNA2, MS4A6A, OR2H1,
VCPIP1, ENO1-AS1, ZNF451, LOC101927914, RPP38, NRGN, ENSG00000259132, ENSG00000279399, TMEM222, VHL, POP7, NLRP2, MGST3, PTENP1-AS, ENSG00000256851, GRPEL1, ENSG00000272617, RAB25, TMEM141, CCDC125, C21orf91, DNAJC2, IGSF3, MRFAP1, TATDN2,
AC100778.3, MTMR9, RNASEH2B, IL1B, TMEM208, MIR3190, TMEM252-DT, ENSG00000278200, TRIQK, MCAT, DOP1A, FAM167A, ENSG00000271977, IGF2-AS, LRRC2, LHX3, INTS3, KIF1B, AC136475.3, AL731577.1, CIROZ, H2BC13, SLIT1, SPMIP8, GIT2,
HCG25, ENSG00000258535, SEPTIN7P2, AL138767.1, ERFL, MIR3929, COL6A1, TBX2, THAP7, ENSG00000277511, CCHCR1, ENSG00000226999, LOXL3, PCTP, PRRT3-AS1, ENSG00000266946, AC027451.1, KLF4P1, AC006581.1, LINC01101, ZNF678, AP003119.1, ENSG00000279097, DERL1, MANSC1,
ENSG00000254678, ALDH2, PHPT1, BRF1, IRAK1, AC012506.2, ZNF235, FER1L6-AS2, SULF1, GRIK2, HSPA6, USP9X, ZNF652-AS1, OTUD7B, OSR2, DNAJC5, MEPCE, ENSG00000279320, NHP2, CCDC12, SAMD11, ENSG00000278891, DDX19B, ENSG00000258605, ADTRP,
SEPTIN3, MMP24, RPL13, CCT6P2, RUBCNL, SLC8A2, METTL14-DT, MTND2P8, ENSG00000263682, ENSG00000253067, CCND1, FIGLA, CALR, TRMT5, POLB, AL355472.2, WT1, BCAP29, CD46P1, LRRC37B, MIR376B, IGHV7-56, PAX3, ENSG00000215586, BIVM,
GPR50, CHEK2P2, ENSG00000251250, ENSG00000271888, ENSG00000267395, ENSG00000249085, GFI1, ENSG00000254027, ENSG00000237668, SCART1, RUFY2, PSMA4, DSEL-AS1, ATP6V0E2, LINC03025, ENSG00000232185, AWAT2, EXOSC5, GLIPR2, TRIM33, SRSF3, MAPDA, ENSG00000278934, SLC38A1, COL9A2,
DIPK2B, RNU7-41P, ZNF252P, PTCH1, TINCR, KIF27, H2BC10, ENSG00000236932, SMIM43, TMEM259, BPTF, ENSG00000223746, TWF1, RPL7AP34, LOC442497, CYCS, AHCYL1, FKBP11, H2BC7, PEA15, GPR176, LINC02436, ENSG00000213089, ADAT3, HOXC13,
SLC25A19, RPL10A, ENSG00000250666, ANKRD54, RPS10-NUDT3, ZNF324B, CLP1, HOXB-AS4, FLJ30679, ENSG00000262879, ENSG00000253633, AL109807.1, TRAPPC3, TMEM271, PPP6C, ARID3A, SEMA5A-AS1, ENSG00000236323, MKLN1-AS, EOLA2-DT, ENSG00000254151, ENSG00000266950, ENSG00000258773, PCOLCE2, IL4R,
KAZN, ATXN2, ENSG00000280251, MRRF, SHQ1, RIMS2, NARF, ENSG00000231424, CDC25A, ERV3-1, TEAD3, FAM222A-AS1, WASHC2A, MED18, ENSG00000270814, LEF1, AC078962.3, AC026770.1, MINDY1, SNORD38C, LINC02356, AC009951.5, F5, AC005562.1, COL6A3,
TCTN1, BRIP1, AC105398.1, MIR548K, POFUT3, PRAG1, AL035691.1, UBE2Q2P1, KCTD12, SMAP1, HOXA-AS3, SLC25A28, TNRC18, TRIP6, GNB2, RRAGC, NEUROD4, UTP4, BMP2K-DT, RNU5E-4P, TPBG, GJB7, ENSG00000254829, ENSG00000272205, TCF3,
ACTG1, ENSG00000174715, GIMAP2, FAT1, LINC00540, CABP5, STAM2, SNORD83B, ZNF417, TLE4, AC114956.3, AC005332.4, QTMAN, MIR1291, SNTA1, RNF186-AS1, NBEAP2, GNG7, RNU6-409P, RNU6-189P, ENSG00000279756, RN7SL203P, PITX1, TSPAN9, TTC13,
RPL13AP22, ENSG00000260584, TTC7B-AS2, MALSU1, ENSG00000261239, EFNA5, LINC00667, SSH2, HJURP, SLC29A3, PCDHGB3, LALBA, NKX2-3, ENSG00000283000, SFXN2, AMACR, HES5, TMSB10, EPS8L1, PIWIL2, CHRNB2, TBC1D32, NDUFA11, RADIL, SUN3,
NDUFB3, RAET1E, DLG4, CCDC27, ENTREP2, NAMPT, SCN3B, ST6GAL1, AC125494.1, PIK3R2, FREM1, U2SURP-AS1, CTSZ, NUDT4, IGF1R, ANKRD36B, ENSG00000259319, WAC, NPM1, METTL14, ZGPAT, ENSG00000249069, ITPR1, FAM193A, ENSG00000282933,
ENSG00000261416, ENSG00000223546, RNU6-548P, PKN2, AP003071.3, DENND1B, AC010132.4, SLC9A3-OT1, RP2, ENSG00000259609, TP53I3, HOXB5, STIMATE-MUSTN1, AKR1E2, TIMM13, AP003128.1, AC008641.1, MID1IP1, E2F6, RAD9A, CRYZ, ENSG00000250039, LOC101929609, AADACL3, CAP1P2,
EDIL3, OAZ1, ANKHD1-EIF4EBP3, SUSD6, ENSG00000279711, AC007283.1, MAGI2-AS3, ENSG00000255145, ENSG00000275527, ENSG00000004866, MUC3A, BNIP2, IKBKE, ENSG00000234509, TEX35, AC027031.1, HMGCR, LINC01500, PSMC3, UBE2L3, ARHGAP27, FAM168B, RPL22P19, TRAV18, SMARCE1,
HSP90B1, ALS2, HTD2, HNRNPA2B1, PRH1, ATP7A, MIDN, ENSG00000238072, ENSG00000124224, UBALD1, WTAP, MIR596, ENSG00000228201, NEPRO-AS1, OR2Y1, ZNF12, TRAPPC2B, FERRY3, ZNF592, WSB1, HDDC2, ENSG00000226570, CMBL, PTBP1, MIR4482,
SRP72P2, SCO2, TBCC, ENTR1, AL354733.2, AL691432.2, ATOX1, WWOX-AS1, CYP27C1, C9orf163, ENSG00000225415, LOC105371762, ARFGAP2, LINC01600, AC079610.1, TRPC6, PPP2R2D, ENSG00000258539, CXCL13, ACTN3, NPEPPS, AL136309.4, ANKRD13A, ERCC6L, AL162430.2,
DMBT1L1, SPOCK1, EMX1, EMP1, KMT2B, ALOX5AP, VANGL2, AC125603.3, LINC00689, DUSP18, ARMC7, MIR4727, MSANTD1, MED12, LOC124905069, TDRD5, AC018616.1, LINC02226, ZNF852, ENSG00000241456, HSPA14, SOX5, LINC02728, MRPS22, TRPC1,
RASSF9, ADCK5, RAB11FIP5, XPO1, ZNF695, LOC124904631, LOXHD1, ENSG00000254010, BRCA2, LST1, ENSG00000255442, MIR328, AC020978.1, SLC22A3, SUPT20H, H2AC14, TOMM20P2, SEPTIN7P9, IL1R1, TTC7A, ENSG00000229291, LINC01508, RUFY3, AC079336.3, PTGR3,
SFXN4, CAMKK2, CES1, ZNF622, ENSG00000217746, FGFR1, ENSG00000259621, TBX21, STEAP2-AS1, BRD1, GFM2, PITPNM3, NPW, ENSG00000248895, ENO1, PRR15, TASOR2, SLC6A19, SNORD15B, MIR4300HG, TTC14-DT, AC068205.1, ENSG00000264538, CPTP, HDAC6,
ENSG00000232065, ESYT2, TP53TG5, POLI, RN7SL1, SCNN1G, FOXD4L4, KIF12, CACNA2D1, B4GALT3, RCN3, DHX32, ENSG00000216775, ENSG00000177261, PIGO-AS1, ITPKA, PPTC7, UBE2D3, LINC02345, ZDHHC8, SSR3, ANKRD36BP2, GMDS, STK3, ZDHHC21,
PPM1M, LOC100420802, AC091271.1, CRTAM, C1QTNF2, ACAD8, BID, IL38, C1orf174, SDC1, ADAMTSL3, HMGB3, SBK1, RNA5SP21, SMYD3, CFAP410, CXCL2, GPI, RNU1-76P, AC104695.4, KLHL15, TEAD4, ARMC3, ZBTB37, SEC13,
IZUMO1, KAT5, GUSBP5, ENSG00000234703, RAB40B, HSF2, ZFP2, NAB2, MAT1A, CCDC88C-DT, DZANK1, ZMYND12, MEGF11, PHKG2, MIR34C, RN7SL788P, ENSG00000227775, PTP4A1, RAET1K, RAP1GAP, GALNTL5, PLCXD1, LEO1, ENPP4, AKAP6,
APBA2, PTPN14, MRPS31P5, ENSG00000279742, RASSF8, MIR4766, DISC1, SOX7-AS1, MRTFA, ZNF589, ENSG00000230157, MAPK9-DT, ENSG00000279602, ADAMTS7, ENSG00000279164, ENSG00000236908, PDE11A, UBAP1L, ENSG00000214178, RFX4, HOGA1, RUMY1, PPFIA4, BPIFB4, BRINP3,
WASHC3, ENSG00000228702, SPRY4, LOC124902081, ENSG00000225205, MAGOHB, GPC5, CHRNA5, ZNF586, AC079801.1, EMC2, PDS5A, MIR148A, DDX47, STX2, ELMO1, ENSG00000279774, GTPBP4, KCNH6, LOC124902477, ADGRA3, ENSG00000214657, MEIOC, THAP1, DOCK6,
ENSG00000272524, ENSG00000270708, LINC01964, ENSG00000271727, TOP6BL, GLI4, LOC105373346, ENSG00000249028, ENSG00000267642, SLC22A2, TRD-AS1, BSCL2, RABIF, FIGNL2-DT, LINC01902, KDM3A, PRPF3, C1orf220, GPX7, GABBR2, PRCC, ATP10A, SAV1, GNB1L, KBTBD6,
SLC52A1, NPFFR1, PARVA, SLIRP, IGLV11-55, EEF1A1P45, SEC24B, MRPS31, EMD, INTS11, NAIF1, ENSG00000251366, ENSG00000261056, LOC101929657, AC120053.1, NOL4L-DT, MUC16, AL592494.2, FRG1-DT, ENSG00000266904, ENSG00000277324, TRMT6, NRN1, SLC75A1, EIF3J,
HCN3, ZNF383, NBEAL2, NSUN5, ENSG00000225416, RNA5SP384, ENSG00000267422, AC090696.1, ENSG00000258186, APOL3, ATF4, ENSG00000248621, PALLD, ZFAND4, AL023693.1, PPP3R1, ENSG00000237758, RNU6-141P, RGS10, ENSG00000226059, ZNF165, KHK, RN7SKP231, RAB32, ENSG00000279673,
BTBD19, RP1, ENSG00000233255, FCN3, MBTPS2, VTRNA1-2, PRPF40A, ADCY3, CDH13-AS2, AL138762.1, COL4A5, AL158152.2, RMND5B, ENSG00000249916, RACK1, AC078909.2, LINC00485, COX14, RPL18P11, ESAM, MIR5093, RNA5SP22, RN7SKP155, ANKRA2, UQCRC2,
AC090527.1, PDE4B, AC103987.2, FHIP1A-DT, ENSG00000270982, PIK3R3, BLM, ENSG00000279901, NR0B1, COX6B2, RN7SKP11, ENSG00000277072, RAB11FIP3, F11-AS1, RGS9, GAN, IFNAR1, FXYD2, PPARD, TMEM273, ENSG00000259579, WNK2, GCNT2P1, TIMM23, EML6,
ENSG00000280092, RNA5SP242, NGRN, ENSG00000226147, ENSG00000184220, RN7SKP254, PTPRS, ENSG00000239455, IL1RN, ENSG00000268784, TRAJ57, AL442067.1, ATP8B3, AHCTF1, TET2, EBF2, NUP85, LOC100422399, UBAP1, SLC30A7, KRT18P20, AC069234.1, KRT20, SOCS5, HOATZ,
CEBPA-DT, STOX2, MAP3K12, PLIN2, RRP36, RETNLB, DUS3L, ENSG00000243679, ZNF471, AC064801.1, ENSG00000230739, RAD54B, KLHL21, PTPN11, RNU6-1267P, PAM, FJX1, ZSCAN10, AC004895.1, EPHA2, AC005304.3, SLC35A4, LOC100420790, EIF2B3, FBXO4,
NUP205, ENSG00000258352, SNRPG, FAT2, MIR641, FXN, ENSG00000260285, ENSG00000227492, ATP2C1, GYPE, ENSG00000249673, ENSG00000233058, ENSG00000272869, EED, RSF1, DSTN, ZMAT1, MED13, SRP19, ENSG00000227135, ENSG00000253654, SMG1, CASP9, RN7SKP91, PTOV1-AS1,
CTSS, AC005482.1, RPL10P17, FMO5, MYCN, ENSG00000227702, ARNT2-DT, NRCAM, CCDC28A-AS1, RPL10, CTB-1I21.1, TNFSF10, NOL10, MIR3663, HBS1L, ACSF2, MTUS1, ENSG00000283619, CYP39A1, ARMC1, TMEM163, ENSG00000279557, AC013356.2, AC006148.1, ENSG00000244036,
UMOD, RNU1-1, PLAC8, SNX30-DT, PAQR5-DT, FBLN7, PAPSS1, H2BC17, MLH3, AC104534.1, SNX27, CD99L2, AC007405.2, TFDP2, TIPE3, AC104819.3, GATA6, MIR219B, COMMD1, MSL3, AC079174.1, DAG1, TM9SF2, RPS10, LTBP1,
KRT24, AC027644.3, ENSG00000248334, ARHGAP20, BCOR, TAGAP-AS1, ENSG00000249149, ENSG00000247134, GSPT1, MYL3, CCDC137, CACNG8, ARPC4-TTLL3, EI24, SLC12A1, HOXD13, ENSG00000244561, CNN1, AC022165.1, ARID5B, ZDHHC8BP, ENSG00000279794, CCT7, FBXW2, ACLY,
IKZF4, USH1G, LOC124900430, AC008667.3, ERLIN2, KLHL36, GOLGA1, AC246785.3, HOXC4, BCO2, PNPLA7, LOC107985643, ENSG00000272888, ERBB2, HMGB1P50, FNDC11, C10orf88B, ARPP19, LOC101929372, CADPS2, MIR3174, ZCCHC7, FILIP1, RNF10, ENSG00000267767,
AC127522.1, ENSG00000225078, FAM171B, PARP14, VTA1, ART2BP, QTGAL, PSMG1, ENSG00000248092, OTUB2, DLGAP4, CASKIN2, AC040914.1, FAM227B, PKP3, MYB, ENSG00000279781, PXYLP1, EDN1, HVCN1, CFAP210, AL139023.1, CDIN1, WSCD1, CCDC194,
ENSG00000260742, RNU6-944P, YY1, SNORD26, ENSG00000266441, C7orf25, AC011468.5, LEMD1, ENSG00000222974, KCNMA1-AS1, OXNAD1, H3C9P, KRTAP5-14P, ZCCHC14, BPGM, ENSG00000234004, STK24, AC079834.2, USP16, ANKRD40CL, MTERF1, STK35, CFAP97, RYR2, PSMB9,
TMC3, TCP10L, EXT2, SLC13A3, IFIH1, SFTA2, SATB2, STH, MRAP, LINC01404, UBE2J2, TRPA1, SMIM26, RPS15AP7, AFAP1L2, BEND3, WSB2, ENSG00000253603, DCUN1D5, ENSG00000266913, BLVRA, MRPL48, ZBTB40, DNAJC9-AS1, MACC1,
LINC02609, CPNE5, AL118556.1, GET4, ENSG00000270299, ENDOG, MARK3, NT5DC3, ARHGAP11B-DT, TUBB8P1, KMT2E, COL14A1, PARVB, POU2F1, ERICH1, GADD45B, ENSG00000235189, UQCRQ, MOGAT1, RUNX2, MIR4783, ZDHHC23, ENSG00000269095, ENSG00000283602, MIR3650,
ENSG00000228407, AL589743.4, TUSC2, RPL21P89, ENSG00000242915, ENSG00000277553, TSC22D3, ENSG00000241383, SEZ6L, TPTEP1, AK3P4, PCOLCE, SPIN4, PTENP1, LIAS, RAB11A, PODXL2, RBM17, GTF2A1-AS1, TENM2, ELOA, PRAC2, SUGT1-DT, RPL32, FAU,
ARRDC3, AAMP, DTX1, TRPM2, UNC13B, AC012560.1, PCCB, STBD1P1, TSPAN31, REV3L, GALNT7-DT, MPPE1, ENSG00000230337, NR2F1, HESX1, ZYG11A, DHRS12, PPIAP88, WDR89, BHMT, AL138478.1, ZNF892, LRRC41, CELF3, ENSG00000234142,
ENSG00000282024, ENSG00000230618, LINC02281, LOC100996437, RPS15AP20, PDE1B, STAM, AL513523.4, ENSG00000268295, KIFC3, AC018552.3, LARP1, TTC21B, SDK1, AC139720.2, ZNF181, GPT2, AC112907.1, BACE1, ENSG00000279368, SMG6, BMP8B, TUBG1, SGTB, ENSG00000262583,
LSG1, LXN, RRN3, AC114488.3, RANBP1, BAZ1B, METTL6, NMD3, RNU6-1283P, RN7SL523P, C3AR1, AC076968.1, DCST2, ADGRE3, ENSG00000256514, TRIB3, YPEL2, PGGT1B, UHRF1, KCNE4, DUBR, DENND5B, ENSG00000247324, AC119427.1, BUB1B,
SLC12A9, ADAM19, AL592295.4, EFCAB6-DT, AC116337.3, AL590483.2, ENSG00000236420, ENSG00000213237, ENSG00000278922, RNU6-557P, TTC28-AS1, WDR86, EOGT, MTFR1, ABCD3, LOC107986237, CDK5, PDCD11, AC134772.1, FRMD4A, ZNF57, STX18P1, CDC20B, ENSG00000249773, H2AC15,
COMMD5, LINC01398, CPNE7, PCSK1, NRIP3, GPHRA, CBX3P2, PKD2, NFKBID, AHSG, SAP30L-AS1, SHOX2, MIR3938, ENSG00000219992, DCTD, SRRM5, ZBED5, ZNF767P, HDAC9, GPSM1, GUCY1B1, ZAR1L, ZNF337-AS1, SEC14L2, FAM8A1,
SLC1A4, VAPA, HNRNPL, SPPL3, AL022157.1, ESS2, ATP5MC2, LINC01806, CD47, ZNF775, AL360182.2, TAF1C, GAPVD1, ECE2, RHEBL1, C10orf67-AS1, MIR4659B, H4C1, TOR1AIP2, EGR1, PAXBP1, ACADS, UACA, MRFAP1L2, RNF130,
ENSG00000225226, TAS1R1, IGLV1-47, LINC02610, PLEKHB1, AC104794.2, TSC22D2, SIAH1, RPS16, RGS17, RNA5SP183, ZKSCAN2-DT, RNA5SP463, AC009961.1, AC243773.1, MAMLD1, ENSG00000228918, ZNF721, SYNCRIP, SLC17A7, PPP1R9B, HNRNPUL2-BSCL2, SLC25A38, CIB4, PPP3CA-DT,
NRL, DPP6, FAM161A, AC090630.1, TAF1B, EBAG9, CIMIP5, ENSG00000280440, ENSG00000179082, ABCB6, BCKDHA, ABCC4, FASTKD5, CSAD, ENSG00000261776, RN7SL688P, TSKU, SNX2, ANKRD42-DT, IGHV1-17, RASGEF1C, BOLA3, ENSG00000254140, WDR76, ENSG00000258552,
AC011816.2, NDUFAF4, NCBP3, NDUFA3P4, TMEM102, RN7SL541P, TEF, ENSG00000221961, ENSG00000280331, AC020658.4, LINC01433, NKAPL, AC243960.3, SCGB2A2, INSL6, AC103740.2, MIR1208, TPM4, LYPD8, RLIG1, IDNK, MCM10, DLL1, POLR2I, AP003498.1,
LINC01450, HOXB8, SEPTIN5, ZNF850-DT, CLIC1, WDR54, SCAND3, AC017083.1, DBP, AC067817.1, DNAAF3-AS1, ZNF507, DIRAS2, DNAJA2-DT, HDGF, ENSG00000257885, VWDE, FSIP1, FRAT2, LHX6, SUN1, FAM242A, SUMF2, C1orf56, RETSAT,
CALCA, ENSG00000278982, CBX7, SACK1D, CACNG7, ENSG00000256847, NTF3, EDEM2, FLNC-AS1, SDC2, ADGRF5P1, CDH15, ENSG00000250519, ANGPTL6, ENSG00000230067, CDK13, ENSG00000279362, ENSG00000236972, OTULINL, H2BC11, MSGN1, OR8D2, ENSG00000237451, AC020978.3, DCPH1,
LYL1, RNU6-1160P, RANBP10, AC007731.3, HMGB1P39, EDAR, NSD3, FEM1B, PEX5, MIR376A1, CCDC13, RNU7-174P, FAM178B, ARPC4, ENSG00000111850, ULK2, PTPN23, ENSG00000251215, ART4, POLR3G, TOMM6, SHKBP1, FOXB1, TRAPPC11, METTL1,
LRIG2-DT, DMRTB1, RYR3, ENSG00000236360, AMBRA1, WDR83OS, ENSG00000266486, ENSG00000276302, ATP9B, CENPC, ENSG00000280453, WASHC4, PIAS1, ID2, ZBTB25, ARHGAP18, HSD17B8, KHDC3L, PROS1, LRRC34, ZNF44, ZWINT, AL355312.2, ENSG00000231188, RIF1,
THEM6, PHF6, ENSG00000276609, ADAM30, AC007216.2, ZNF224, THNSL1, ENSG00000216307, RNU6-680P, AC000067.1, ENSG00000187536, SCAND3-AS1, NEURL4, LOC107985101, FGFBP2, AIRIM, ABHD14A, CHD2, AMDHD2, HOXA10, Z97353.2, AURKBP1, ACTA1, ENSG00000279235, SPC24,
DMTF1-AS1, DNAI1, CALCOCO1, FOXL1, AC026785.3, CSKMT, TRAIP, ATAT1, AC069213.1, SHB, TCF7L1, ENSG00000255163, ZNF629, KIRREL3, ENSG00000258300, ZBTB38, NAPA, AC026202.3, SNHG28, Vault-3, FGFBP3, AL590822.1, CD274, ENSG00000266943, LINC03227
